Organism: Rattus norvegicus
Source: Rat Genome Database disease ontology annotations
Evidence codes: ISO sequence orthology

Genes annotated directly (1):
- Specc1l (sperm antigen with calponin homology and coiled-coil domains 1-like): ISO from CTD; ISO from OMIM

Disease: oblique facial clefting 1
An orofacial cleft characterized by a congenital unilateral or bilateral oculo-facial defect beginning at the upper lip lateral to the Cupid's bow, then running lateral to the nasal wing, ending at the the lower eyelid lateral to the inferior punctum that has material basis in heterozygous mutation in the SPECC1L gene on chromosome 22q11.23.
Identifier: DOID:0111706
Synonyms: OBLFC1; oblique facial clefts; Oculomaxillofacial Dysostosis; oculomaxillofacial dysplasia with oblique facial clefts; Richieri Costa Gorlin syndrome; Tessier number 4 facial cleft
Parent terms: is a orofacial cleft; is a autosomal dominant disease; is a Crouzon syndrome; is a Maxillofacial Abnormalities; is a Eye Abnormalities
